VHL (Homo sapiens): relations recorded in curated interaction databases

VHL interacts with AARSD1 (IntAct) [PMID 25036637]; ACLY (IntAct) [PMID 17353931]; ACP1 (IntAct) [PMID 17353931]; ACTB (BioGRID) [PMID 21942715, 22234250]; ACTBL2 (IntAct/BioGRID) [PMID 28514442, 33961781]; ADIPOQ (BioGRID) [PMID 33961781]; ADRB2 (BioGRID) [PMID 19584355]; AHI1 (BioGRID) [PMID 35205757]; AJUBA (BioGRID) [PMID 22286099]; AKR1B1 (IntAct) [PMID 17353931]; AKT1 (BioGRID) [PMID 27563096]; AKT2 (BioGRID) [PMID 27563096]; ALAS1 (BioGRID) [PMID 16234850]; ANKEF1 (BioGRID) [PMID 35205757]; ANKRD11 (BioGRID) [PMID 35205757]; ANKRD40 (BioGRID) [PMID 21942715]; ANXA2 (IntAct) [PMID 17353931]; APC2 (HPRD) [PMID 11739384]; APOBEC3A (BioGRID) [PMID 34004371]; APOBEC3B (BioGRID) [PMID 34004371]; APOBEC3F (BioGRID) [PMID 34004371]; APOBEC3G (BioGRID) [PMID 34004371]; APOBEC3H (BioGRID) [PMID 34004371]; APP (BIND/BioGRID) [PMID 21832049]; APRT (IntAct/BioGRID) [PMID 17353931].
VHL interacts with AR (BioGRID) [PMID 23961993, 24422631, 32943729]; ARF6 (IntAct) [PMID 17353931]; ARHGEF7 (BioGRID) [PMID 35205757]; ARIH1 (BioGRID) [PMID 27565346]; ARL14EP (IntAct/BioGRID) [PMID 28514442, 33961781]; ARNT (BioGRID) [PMID 24981860]; ASB13 (IntAct) [PMID 32814053]; ASB3 (IntAct) [PMID 32814053]; ASB8 (IntAct) [PMID 32814053]; ASTL (IntAct/BioGRID) [PMID 26186194, 28514442, 33961781]; ATE1 (IntAct) [PMID 17353931]; ATF2 (BIND) [PMID 15546613]; ATF7IP (IntAct/BioGRID) [PMID 28514442, 33961781]; ATIC (IntAct) [PMID 17353931]; ATM (IntAct/BioGRID) [PMID 16678111, 17353931]; ATP5MF (IntAct) [PMID 17353931]; ATP5PB (IntAct) [PMID 17353931]; ATP5PO (IntAct) [PMID 17353931]; ATXN2 (IntAct/BioGRID) [PMID 17353931, 32814053]; AURKA (BioGRID) [PMID 23785518, 28114281]; AVP (IntAct/BioGRID) [PMID 28514442, 33961781]; BACH1 (IntAct) [PMID 32814053]; BCL2L11 (BioGRID) [PMID 19305426]; BCL2L14 (IntAct/BioGRID) [PMID 26186194, 28514442, 33961781]; BEX2 (BioGRID) [PMID 35205757].
VHL interacts with BEX4 (BioGRID) [PMID 35205757]; BMP2 (BioGRID) [PMID 33961781]; BRCA1 (BioGRID) [PMID 35205757]; BRD4 (BioGRID) [PMID 33567268]; BSG (BioGRID) [PMID 21942715]; BTF3 (IntAct) [PMID 17353931]; C1QB (IntAct/BioGRID) [PMID 26186194, 28514442]; C1QL4 (IntAct/BioGRID) [PMID 28514442]; C1QTNF1 (BioGRID) [PMID 33961781]; C1QTNF2 (IntAct/BioGRID) [PMID 26186194, 28514442, 33961781]; C1QTNF7 (BioGRID) [PMID 33961781]; C3 (IntAct) [PMID 17353931]; CAB39 (IntAct/BioGRID) [PMID 17353931]; CAD (BioGRID) [PMID 28775317]; CALM2 (IntAct) [PMID 17353931]; CAPN7 (IntAct/BioGRID) [PMID 17986458]; CAPZB (BioGRID) [PMID 22234250]; CARD9 (BioGRID) [PMID 17936701]; CASR (BioGRID) [PMID 21316481]; CBR1 (BioGRID) [PMID 22234250]; CBX1 (BioGRID) [PMID 22234250]; CBX3 (BioGRID) [PMID 22234250]; CBX5 (BioGRID) [PMID 22234250]; CCAR2 (IntAct) [PMID 17353931]; CCDC59 (IntAct/BioGRID) [PMID 17353931].
VHL interacts with CCDC82 (IntAct/BioGRID) [PMID 17353931]; CCIN (IntAct) [PMID 32814053]; CCNA1 (IntAct) [PMID 17353931]; CCNC (IntAct/BioGRID) [PMID 32296183]; CCT2 (BioGRID) [PMID 21942715, 33137104]; CCT3 (BioGRID/HPRD) [PMID 10635329, 11865071, 21942715, 33137104]; CCT4 (BioGRID) [PMID 21942715, 33137104]; CCT5 (BioGRID) [PMID 17339318, 21942715, 33137104, 35205757]; CCT6A (BioGRID) [PMID 21942715, 33137104]; CCT7 (BioGRID) [PMID 17339318, 21942715, 33137104, 35205757]; CCT8 (BioGRID) [PMID 21942715, 33137104]; CD44 (BioGRID) [PMID 22234250]; CDC34 (BioGRID) [PMID 11566883]; CDK2 (IntAct/BioGRID) [PMID 17353931]; CDK5RAP3 (BioGRID) [PMID 35205757]; CDKN1A (BioGRID) [PMID 28425505]; CDKN1B (BioGRID) [PMID 28425505]; CDKN1C (BioGRID) [PMID 28425505]; CDKN2A (IntAct/BioGRID) [PMID 7604013, 17353931, 21942715, 26211615]; CDO1 (BioGRID) [PMID 17353931]; CEBPA (BIND) [PMID 15588942]; CEBPD (BIND) [PMID 15588942]; CEBPE (BIND) [PMID 15588942]; CEP68 (BioGRID) [PMID 28089774, 28578000]; CER1 (IntAct/BioGRID) [PMID 26186194, 28514442].
VHL interacts with CERKL (BioGRID) [PMID 26296657]; CHEK2 (BioGRID) [PMID 22071692]; CHIT1 (IntAct/BioGRID) [PMID 28514442, 33961781]; CHMP2B (IntAct/BioGRID) [PMID 17353931]; CLU (BioGRID) [PMID 22532874]; CMC2 (BioGRID) [PMID 21942715]; CNTF (IntAct/BioGRID) [PMID 17353931]; COL4A1 (BioGRID) [PMID 17339318, 17700531, 21942715]; COL4A2 (BioGRID) [PMID 17339318, 17700531, 21942715]; COL4A3 (BioGRID) [PMID 17339318, 21942715]; COL4A5 (BioGRID) [PMID 21942715]; COL4A6 (BioGRID) [PMID 21942715]; COL6A1 (BioGRID) [PMID 21942715]; COL9A1 (IntAct/BioGRID) [PMID 26186194, 28514442, 33961781]; COLGALT1 (BioGRID) [PMID 21942715]; COMMD1 (BioGRID) [PMID 35205757]; COMP (BioGRID) [PMID 33961781]; COPS5 (IntAct/BioGRID) [PMID 12032852, 15082527]; COTL1 (IntAct) [PMID 17353931]; COX5A (IntAct) [PMID 17353931]; CPNE5 (BioGRID) [PMID 35205757]; CREB3 (BioGRID) [PMID 33961781]; CREBBP (BIND) [PMID 15619633]; CRTAP (BioGRID) [PMID 21942715]; CSNK2A1 (BioGRID) [PMID 15824109, 17936701].
VHL interacts with CSTA (BioGRID) [PMID 24981860]; CSTB (IntAct/BioGRID) [PMID 17353931]; CSTF3 (IntAct/BioGRID) [PMID 17353931]; CTNNB1 (IntAct/DIP) [PMID 16983094]; CUL2 (IntAct/DIP/BioGRID/HPRD) [PMID 7660130, 9122164, 9447969, 9751722, 10318914, 10421634 and 49 more]; CUL3 (BioGRID) [PMID 35563538]; CUL5 (BioGRID/HPRD) [PMID 11384984]; CUTA (IntAct) [PMID 17353931]; CYBA (BioGRID) [PMID 17200123]; CYCS (IntAct) [PMID 17353931]; DACT1 (BioGRID) [PMID 25825496]; DACT2 (BioGRID) [PMID 25825496]; DCAF15 (BioGRID) [PMID 31452512]; DCAF5 (IntAct) [PMID 32814053]; DCAF8 (IntAct) [PMID 32814053]; DCTN1 (IntAct) [PMID 17353931]; DCTPP1 (IntAct) [PMID 17353931]; DCUN1D1 (BioGRID) [PMID 23401859]; DDB2 (IntAct) [PMID 32814053]; DDIT4 (IntAct) [PMID 32814053]; DDT (IntAct) [PMID 17353931]; DDX17 (BioGRID) [PMID 21942715]; DDX3X (BioGRID) [PMID 21942715]; DDX3Y (BioGRID) [PMID 21942715]; DDX5 (IntAct/BioGRID) [PMID 17353931, 21942715].
VHL interacts with DGKI (IntAct/BioGRID) [PMID 17986458]; DGKZ (BioGRID) [PMID 17350623]; DIDO1 (BioGRID) [PMID 35205757]; DIRAS2 (BioGRID) [PMID 32161311]; DMWD (IntAct) [PMID 32814053]; DNAJA1 (BioGRID) [PMID 21942715]; DNAJA2 (BioGRID) [PMID 21942715]; DNAJA3 (BioGRID) [PMID 15805242, 21942715]; DNMT1 (BIND) [PMID 15688037]; DNMT3A (BIND) [PMID 15688037]; DNMT3B (BIND) [PMID 15688037]; DR1 (IntAct) [PMID 32814053]; DSTN (BioGRID) [PMID 35205757]; DTL (IntAct) [PMID 32814053]; DTYMK (IntAct) [PMID 17353931]; DVL2 (BioGRID) [PMID 20639871, 25825496, 36357669]; E2F1 (BIND/BioGRID) [PMID 10766737, 11799067, 24112038]; E2F2 (BIND) [PMID 10766737]; E2F3 (BIND) [PMID 10766737]; E2F4 (BIND) [PMID 10766737, 11799067, 15525513, 15782160]; EAF2 (BioGRID) [PMID 19258512]; ECHS1 (IntAct) [PMID 17353931]; ECM1 (BioGRID) [PMID 33961781]; EED (IntAct) [PMID 32814053]; EEF1A1 (BioGRID) [PMID 35205757].
VHL interacts with EEF1B2 (BioGRID) [PMID 22234250]; EEF1D (IntAct) [PMID 17353931]; EGFL7 (BioGRID) [PMID 33961781]; EGLN1 (IntAct/BioGRID) [PMID 17986458, 22286099, 26215701]; EGLN2 (IntAct) [PMID 17986458]; EGLN3 (IntAct) [PMID 17986458]; EIF1AX (IntAct) [PMID 17353931]; EIF2B4 (IntAct) [PMID 32814053]; EIF3K (IntAct) [PMID 17353931]; EIF5A (BioGRID) [PMID 21942715]; EIF5A2 (BioGRID) [PMID 21942715]; ELAVL1 (BioGRID) [PMID 16170373, 17486080, 19322201]; ELOA (BioGRID/HPRD) [PMID 11384984, 12048197]; ELOA2 (IntAct) [PMID 32814053]; ELOB (BIND/IntAct/DIP/BioGRID/HPRD) [PMID 7660122, 7660130, 9122164, 9751722, 10205047, 10449727 and 42 more]; ELOC (BIND/IntAct/DIP/BioGRID/HPRD) [PMID 7660122, 7660130, 8674032, 9122164, 9751722, 10205047 and 49 more]; ELP3 (BIND) [PMID 15616580]; EP300 (BioGRID) [PMID 16678111, 22071692, 24112038, 25749518]; EPAS1 (BIND/IntAct/BioGRID/HPRD) [PMID 10353251, 10823831, 10878807, 11292862, 11331613, 12604794 and 14 more]; EPHA4 (BioGRID) [PMID 21942715]; EPOR (BioGRID) [PMID 26846855]; ERI1 (BioGRID) [PMID 35205757]; ETFA (BioGRID) [PMID 35205757]; EXOSC8 (BioGRID) [PMID 7604013]; EZR (IntAct) [PMID 17353931].
VHL interacts with FABP5 (IntAct) [PMID 17353931]; FASN (BioGRID) [PMID 28775317]; FASTKD3 (BioGRID) [PMID 21942715]; FBXO28 (BioGRID) [PMID 35205757]; FBXO34 (BioGRID) [PMID 35205757]; FKBP1A (IntAct) [PMID 17353931]; FKBP8 (IntAct/BioGRID) [PMID 17986458]; FLG (IntAct) [PMID 17353931]; FLNA (BIND/BioGRID/HPRD) [PMID 8674032, 12169691]; FLOT1 (BioGRID) [PMID 35205757]; FN1 (BIND/IntAct/BioGRID/HPRD) [PMID 9651579, 9751722, 10823831, 11024059, 15060148, 17700531 and 3 more]; FSCN1 (IntAct/BioGRID) [PMID 17353931]; FZR1 (IntAct/BioGRID) [PMID 20802534]; G6PD (BioGRID) [PMID 30785802]; GAN (IntAct) [PMID 32814053]; GDI2 (IntAct) [PMID 17353931]; GHET1 (BioGRID) [PMID 30988076]; GLI1 (IntAct/BioGRID) [PMID 23395608]; GLRX5 (IntAct) [PMID 17353931]; GNB2 (IntAct) [PMID 32814053]; GOLGA4 (IntAct/BioGRID) [PMID 26496610]; GPANK1 (BioGRID) [PMID 35205757]; GPLD1 (BioGRID) [PMID 26680696]; GPS1 (BioGRID) [PMID 31444342]; GRN (BioGRID) [PMID 21942715].
VHL interacts with GRPEL1 (IntAct) [PMID 17353931]; GRWD1 (BioGRID) [PMID 21942715]; GSPT1 (IntAct) [PMID 17353931]; GTF3C2 (BioGRID) [PMID 35205757]; GTF3C3 (IntAct) [PMID 32814053]; GUK1 (BioGRID) [PMID 35205757]; H1-2 (BioGRID) [PMID 22234250]; H2BC10 (IntAct/BioGRID) [PMID 17353931]; H2BC13 (BioGRID) [PMID 22234250]; H2BC4 (IntAct/BioGRID) [PMID 17353931]; H2BC6 (IntAct/BioGRID) [PMID 17353931]; H2BC7 (IntAct/BioGRID) [PMID 17353931]; H2BC8 (IntAct/BioGRID) [PMID 17353931]; H3-4 (BIND) [PMID 15619633, 16025112]; H4C1 (BIND/BioGRID) [PMID 15688037, 22234250, 30804502]; H4C11 (BIND/BioGRID) [PMID 15688037, 22234250, 30804502]; H4C12 (BIND/BioGRID) [PMID 15688037, 22234250, 30804502]; H4C13 (BIND/BioGRID) [PMID 15688037, 22234250, 30804502]; H4C14 (BIND/BioGRID) [PMID 15688037, 22234250, 30804502]; H4C15 (BIND/BioGRID) [PMID 15688037, 22234250, 30804502]; H4C16 (BIND/BioGRID) [PMID 15688037, 22234250, 30804502]; H4C2 (BIND/BioGRID) [PMID 15688037, 22234250, 30804502]; H4C3 (BIND/BioGRID) [PMID 15688037, 22234250, 30804502]; H4C4 (BIND/BioGRID) [PMID 15688037, 22234250, 30804502]; H4C5 (BIND/BioGRID) [PMID 15688037, 22234250, 30804502].
VHL interacts with H4C6 (BIND/BioGRID) [PMID 15688037, 22234250, 30804502]; H4C8 (BIND/BioGRID) [PMID 15688037, 22234250, 30804502]; H4C9 (BIND/BioGRID) [PMID 15688037, 22234250, 30804502]; HAS1 (IntAct/BioGRID) [PMID 17353931]; HDAC1 (BIND/BioGRID) [PMID 11641274, 15619633, 15688037, 22286234]; HDAC2 (BIND/BioGRID) [PMID 11641274, 15619633, 22286234]; HDAC3 (BIND/BioGRID) [PMID 11641274, 15619633]; HDAC4 (BIND) [PMID 15619633]; HDAC5 (BIND) [PMID 15619633]; HERC5 (BioGRID) [PMID 35671810]; HES1 (BIND) [PMID 15546612]; HIF1A (BIND/IntAct/DIP/BioGRID/HPRD) [PMID 10353251, 10823831, 10878807, 10944113, 10973499, 11024059 and 122 more]; HIF1AN (BioGRID) [PMID 11641274, 19726677]; HIF3A (BioGRID/HPRD) [PMID 12538644]; HINT1 (IntAct) [PMID 17353931]; HNRNPA1 (BioGRID) [PMID 21942715]; HNRNPA2B1 (BioGRID/HPRD) [PMID 11517223, 21942715, 23976881, 27473082, 32826868]; HNRNPA3 (BioGRID) [PMID 21942715]; HNRNPAB (BioGRID) [PMID 21942715]; HNRNPC (BioGRID) [PMID 21942715]; HNRNPD (BioGRID) [PMID 21942715, 22086907]; HNRNPDL (BioGRID) [PMID 21942715]; HNRNPH1 (BioGRID) [PMID 21942715, 26760575]; HNRNPH2 (BioGRID) [PMID 21942715]; HNRNPK (BioGRID) [PMID 21942715].
VHL interacts with HNRNPL (IntAct/DIP/BioGRID) [PMID 21942715, 23976881]; HNRNPLL (BioGRID) [PMID 21942715]; HNRNPM (BioGRID) [PMID 21942715]; HNRNPR (BioGRID) [PMID 21942715]; HNRNPU (BioGRID) [PMID 21942715]; HPRT1 (IntAct) [PMID 17353931]; HSF2BP (IntAct/BioGRID) [PMID 32296183]; HSP90AA1 (BioGRID) [PMID 23318261]; HSPA1A (BioGRID) [PMID 14636579]; HSPA1B (BioGRID) [PMID 14636579]; HSPA4 (BioGRID) [PMID 23318261]; HSPA5 (BioGRID) [PMID 22234250]; HSPA7 (BioGRID) [PMID 14636579]; HSPA8 (BioGRID) [PMID 21942715, 22234250]; HSPE1 (IntAct) [PMID 17353931]; HTT (IntAct) [PMID 32814053]; HUWE1 (BioGRID) [PMID 27517496]; HYOU1 (IntAct) [PMID 17353931]; IARS1 (BioGRID) [PMID 17353931]; ID1 (BioGRID) [PMID 26735018]; ID2 (BioGRID) [PMID 26735018]; ID3 (BioGRID) [PMID 26735018]; IFT25 (IntAct) [PMID 17353931]; IFT88 (BioGRID) [PMID 35205757]; IKBKB (BioGRID) [PMID 27693634].
VHL interacts with IL32 (BioGRID) [PMID 29050245]; ILF3 (BioGRID) [PMID 23976881]; IMPDH2 (IntAct/BioGRID) [PMID 17353931]; INHBE (IntAct/BioGRID) [PMID 28514442, 33961781]; IREB2 (BioGRID) [PMID 15777842]; ITGA2 (BioGRID) [PMID 18523483]; ITGA3 (BioGRID) [PMID 18523483]; ITGA5 (BioGRID) [PMID 18523483]; ITGAL (IntAct) [PMID 17353931]; ITGB1 (BioGRID) [PMID 18523483]; ITPKC (BioGRID) [PMID 35205757]; IVNS1ABP (BioGRID) [PMID 21942715]; JADE1 (BIND/IntAct/BioGRID/HPRD) [PMID 12169691, 14973063, 25416956]; JAK2 (BioGRID) [PMID 21685897, 32356150]; JMJD1C (BioGRID) [PMID 17353931]; JPH3 (IntAct) [PMID 32814053]; JUN (BIND) [PMID 15546613]; JUP (BioGRID) [PMID 33591636]; KAT2A (IntAct) [PMID 17353931]; KAT2B (BIND/BioGRID) [PMID 15616580, 16678111, 24112038]; KAT5 (BioGRID) [PMID 22071692]; KATNB1 (IntAct) [PMID 32814053]; KIF1B (IntAct) [PMID 32814053]; KIF2C (IntAct/BioGRID) [PMID 17986458]; KIF3A (BioGRID) [PMID 17825299].
VHL interacts with KIF3B (BioGRID) [PMID 17825299]; KIF5B (IntAct) [PMID 17353931]; KIFAP3 (BioGRID) [PMID 17825299]; KIRREL2 (IntAct/BioGRID) [PMID 26186194, 28514442, 33961781]; KLF4 (BioGRID) [PMID 22284679]; KLHL1 (IntAct) [PMID 32814053]; KLHL10 (BioGRID) [PMID 35205757]; KLHL12 (IntAct) [PMID 32814053]; KLHL17 (IntAct) [PMID 32814053]; KLHL23 (IntAct) [PMID 32814053]; KLHL41 (IntAct) [PMID 32814053]; KLHL7 (IntAct) [PMID 32814053]; KNG1 (IntAct/BioGRID) [PMID 26186194, 28514442, 33961781]; KNTC1 (IntAct/BioGRID) [PMID 17353931]; KRT25 (BIND) [PMID 15546612]; KRTCAP2 (IntAct) [PMID 17353931]; LAIR2 (BioGRID) [PMID 33961781]; LANCL1 (BioGRID) [PMID 22234250]; LGALS3BP (IntAct) [PMID 32814053]; LIMD1 (BioGRID) [PMID 22286099, 26215701]; LMAN1 (IntAct) [PMID 17353931]; LPP (BioGRID) [PMID 22286099]; LRRC59 (IntAct) [PMID 17353931]; LSM12 (IntAct) [PMID 17353931]; LTV1 (BioGRID) [PMID 23612971].
VHL interacts with LYPLA1 (IntAct) [PMID 17353931]; LYZ (IntAct) [PMID 17353931]; MALT1 (IntAct) [PMID 17353931]; MAP1B (BioGRID) [PMID 35205757]; MAP1LC3B (BioGRID) [PMID 30902965]; MAP1S (BioGRID) [PMID 35205757]; MAPRE1 (IntAct) [PMID 17825299]; MARVELD2 (BioGRID) [PMID 10635329]; MCC (IntAct/BioGRID) [PMID 17353931]; MCM7 (IntAct/BioGRID) [PMID 17353931, 21658608]; MCTS1 (IntAct) [PMID 17353931]; MDFI (IntAct/BioGRID) [PMID 25416956, 25910212, 31515488]; MDM2 (BioGRID) [PMID 32985545]; MECP2 (BIND) [PMID 14633992]; MICOS13 (IntAct) [PMID 17353931]; MIF (IntAct/BioGRID) [PMID 17353931, 21942715]; MKNK2 (BioGRID) [PMID 16856496]; MOB4 (IntAct/BioGRID) [PMID 17353931]; MRPL14 (IntAct) [PMID 17353931]; MRPL58 (IntAct) [PMID 17353931]; MRPS16 (IntAct) [PMID 17353931]; MRPS23 (IntAct) [PMID 17353931]; MRPS9 (BioGRID) [PMID 35205757]; MSH4 (BioGRID) [PMID 23964080]; MSL2 (BioGRID) [PMID 35205757].
VHL interacts with MT-CO2 (BioGRID) [PMID 35205757]; MTOR (BioGRID) [PMID 34290272]; MTPN (IntAct) [PMID 17353931]; MYBBP1A (BioGRID) [PMID 21386990]; MYC (BioGRID) [PMID 22286234]; MYCBP (IntAct) [PMID 17353931]; MYCBPAP (IntAct) [PMID 17353931]; MYDGF (IntAct) [PMID 17353931]; MYL12A (IntAct/BioGRID) [PMID 17353931]; MYL6 (IntAct) [PMID 17353931]; NACC2 (IntAct) [PMID 32814053]; NCL (BioGRID) [PMID 22234250]; NEDD8 (IntAct/BioGRID) [PMID 16503656, 17353931]; NEK8 (BioGRID) [PMID 30333866]; NF2 (IntAct) [PMID 32814053]; NFKB2 (BioGRID) [PMID 35159281]; NISCH (BioGRID) [PMID 35205757]; NKRF (BioGRID) [PMID 21942715]; NME4 (IntAct) [PMID 32814053]; NOB1 (BioGRID) [PMID 23612971]; NPHP1 (IntAct) [PMID 32814053]; NR3C1 (BioGRID) [PMID 31182584]; NR4A1 (BioGRID/HPRD) [PMID 18305400]; NR4A2 (HPRD) [PMID 18305400]; NR4A3 (HPRD) [PMID 18305400].
VHL interacts with NSUN5 (BioGRID) [PMID 35205757]; NSUN7 (BioGRID) [PMID 35205757]; NUDC (IntAct) [PMID 17353931]; NUDT21 (IntAct) [PMID 17353931]; NUP155 (IntAct) [PMID 17353931]; OR6K3 (BioGRID) [PMID 24981860]; OSR1 (BioGRID) [PMID 12205091, 15084514, 16511565]; OTUB1 (IntAct) [PMID 17353931, 32814053]; OTUD6B (BioGRID) [PMID 32328410]; OTUD7A (IntAct) [PMID 17353931]; OXT (IntAct/BioGRID) [PMID 28514442, 33961781]; P3H1 (BioGRID) [PMID 21942715]; P4HB (IntAct) [PMID 17353931]; PAPSS2 (IntAct/BioGRID) [PMID 17353931]; PARD3 (BioGRID) [PMID 17101696]; PARD6A (BioGRID) [PMID 17101696]; PARK7 (IntAct/BioGRID) [PMID 24899725]; PARP1 (BioGRID) [PMID 21942715]; PAX2 (BioGRID) [PMID 35920196]; PCBP1 (IntAct) [PMID 17353931]; PCGF2 (IntAct/BioGRID) [PMID 21602890]; PCMT1 (IntAct/BioGRID) [PMID 17353931]; PCMTD2 (IntAct) [PMID 32814053]; PDCD5 (IntAct/BioGRID) [PMID 17353931, 24469044]; PDIA3 (BioGRID) [PMID 35205757].
VHL interacts with PEBP1 (IntAct) [PMID 17353931]; PFAS (IntAct/BioGRID) [PMID 17353931]; PFDN1 (BioGRID) [PMID 33137104]; PFDN2 (IntAct/BioGRID) [PMID 17353931, 33137104]; PFDN4 (BioGRID) [PMID 33137104]; PFDN5 (IntAct/BioGRID) [PMID 17353931, 33137104]; PFDN6 (BioGRID) [PMID 33137104]; PFKP (BioGRID) [PMID 35205757]; PFN2 (IntAct) [PMID 17353931]; PGRMC1 (IntAct) [PMID 17353931]; PHB2 (BioGRID) [PMID 35205757]; PHIP (IntAct) [PMID 32814053]; PHOSPHO2 (IntAct) [PMID 32814053]; PIAS2 (BIND) [PMID 15580267]; PIAS4 (BioGRID) [PMID 20300531, 20844582, 24002598]; PIN1 (IntAct/BioGRID) [PMID 17353931]; PITPNB (IntAct) [PMID 17353931]; PIWIL4 (BioGRID) [PMID 35205757]; PKD1L3 (IntAct/BioGRID) [PMID 17353931]; PKHD1 (BioGRID) [PMID 17101696]; PKP2 (BioGRID) [PMID 35205757]; PLD1 (BioGRID) [PMID 25361009]; PLD2 (BioGRID) [PMID 26611735]; PLOD2 (BioGRID) [PMID 21942715]; PLOD3 (BioGRID) [PMID 21942715].
VHL interacts with PLP2 (IntAct) [PMID 17353931]; PLS3 (IntAct) [PMID 17353931]; POLR2A (BIND/BioGRID) [PMID 12604794, 15546612, 18285459, 28775317, 30349055]; POLR2D (BioGRID) [PMID 24981860]; POLR2G (BioGRID) [PMID 12912922, 24981860]; POLR2I (BioGRID) [PMID 24981860]; PPARA (BioGRID) [PMID 32589900]; PPARD (BioGRID) [PMID 32589900]; PPARG (BioGRID) [PMID 32589900]; PPIB (IntAct/BioGRID) [PMID 17353931]; PPM1B (BioGRID) [PMID 21942715]; PPP1R13L (BioGRID) [PMID 35169254]; PPP2CA (BioGRID) [PMID 27563096]; PPP2R2B (IntAct) [PMID 17353931]; PPP5C (BioGRID) [PMID 29141220]; PRDX1 (BioGRID) [PMID 22234250]; PRKCD (BioGRID) [PMID 16669786, 29050245]; PRKCH (BioGRID) [PMID 10491320]; PRKCI (BioGRID) [PMID 11574546]; PRKCZ (IntAct/BioGRID) [PMID 10491320, 17101696, 17350623]; PRKG1 (BioGRID) [PMID 35205757]; PRKN (IntAct) [PMID 32814053]; PRMT1 (IntAct/BioGRID) [PMID 23455924]; PRMT3 (BioGRID) [PMID 21942715]; PRMT5 (IntAct) [PMID 32814053].
VHL interacts with PRMT8 (IntAct/BioGRID) [PMID 23455924]; PSMA2 (IntAct) [PMID 17353931]; PSMA6 (IntAct) [PMID 17353931]; PSMB1 (IntAct/BioGRID) [PMID 17353931]; PSMB3 (IntAct/BioGRID) [PMID 17353931]; PSMB5 (IntAct) [PMID 17353931]; PSMC1 (BioGRID) [PMID 35205757]; PSMC3 (BioGRID/HPRD) [PMID 14556007]; PSMD13 (IntAct/BioGRID) [PMID 17353931]; PSMD2 (BioGRID) [PMID 27196060]; PTGES3 (IntAct) [PMID 17353931]; PTGES3L-AARSD1 (IntAct) [PMID 25036637]; PTPN14 (BioGRID) [PMID 22948661]; RAB11A (IntAct) [PMID 17353931]; RAB14 (IntAct) [PMID 17353931]; RAB1B (IntAct/BioGRID) [PMID 17353931]; RAB2A (IntAct) [PMID 17353931]; RAB35 (IntAct) [PMID 17353931]; RAB5C (IntAct) [PMID 17353931]; RAB6A (IntAct) [PMID 17353931]; RAB7A (IntAct) [PMID 17353931]; RACK1 (IntAct/BioGRID) [PMID 20871634]; RALBP1 (IntAct) [PMID 28580172]; RALYL (BioGRID) [PMID 21942715]; RANBP1 (IntAct) [PMID 17353931].
VHL interacts with RAP1A (IntAct) [PMID 17353931]; RASGRP1 (IntAct/BioGRID) [PMID 17353931]; RB1CC1 (IntAct/BioGRID) [PMID 17986458]; RBBP4 (BioGRID) [PMID 21942715]; RBBP7 (BioGRID) [PMID 21942715]; RBL2 (BIND) [PMID 15525513]; RBPJ (BIND) [PMID 15546612]; RBPMS (IntAct/BioGRID) [PMID 17986458, 22234250]; RBPMS2 (BioGRID) [PMID 17986458]; RBX1 (IntAct/BioGRID/HPRD) [PMID 11384984, 12048197, 12604794, 15601820, 16261165, 16325183 and 9 more]; RCC2 (IntAct) [PMID 17353931]; RERE (BioGRID) [PMID 35205757]; REST (BIND) [PMID 15035981]; RETNLB (BioGRID) [PMID 33961781]; RHOBTB3 (BioGRID) [PMID 26215701]; RHOC (IntAct/BioGRID) [PMID 17353931]; RHPN2 (IntAct) [PMID 17353931]; RIT1 (BioGRID) [PMID 19030229]; RNF11 (IntAct) [PMID 32814053]; RNF139 (IntAct/HPRD) [PMID 12032852]; RNF7 (BioGRID) [PMID 17828303]; RPA3 (IntAct/BioGRID) [PMID 17353931]; RPL10A (BioGRID) [PMID 21942715]; RPL11 (BioGRID) [PMID 23612971]; RPL12 (BioGRID) [PMID 21942715].
VHL interacts with RPL14 (BioGRID) [PMID 21942715]; RPL18A (IntAct/BioGRID) [PMID 17353931, 21942715]; RPL21 (BioGRID) [PMID 22234250]; RPL22 (IntAct) [PMID 17353931]; RPL23A (IntAct) [PMID 17353931]; RPL29 (IntAct) [PMID 17353931]; RPL30 (BioGRID) [PMID 21942715]; RPL35 (IntAct) [PMID 17353931]; RPL37A (IntAct) [PMID 17353931]; RPL5 (BioGRID) [PMID 22234250]; RPL6 (BioGRID) [PMID 27196060]; RPL7A (BioGRID) [PMID 21942715]; RPLP0 (BioGRID) [PMID 21942715]; RPS10 (IntAct) [PMID 17353931]; RPS11 (BioGRID) [PMID 21942715]; RPS14 (BioGRID) [PMID 21942715]; RPS15A (BioGRID) [PMID 21942715, 22234250]; RPS16 (IntAct) [PMID 17353931]; RPS17 (BioGRID) [PMID 21942715]; RPS19 (IntAct) [PMID 17353931]; RPS2 (BioGRID) [PMID 21942715]; RPS27 (BioGRID) [PMID 21942715]; RPS27L (BioGRID) [PMID 21942715]; RPS3 (BioGRID) [PMID 21942715, 23612971]; RPS3A (BioGRID) [PMID 21942715, 23612971].
VHL interacts with RPS5 (BioGRID) [PMID 21942715]; RPS6 (BioGRID) [PMID 23612971]; RPS9 (IntAct/BioGRID) [PMID 17353931]; RPSA (BioGRID) [PMID 21942715]; RPTOR (BioGRID) [PMID 34290272]; RWDD3 (BioGRID) [PMID 25500545, 30890701]; S100A11 (IntAct) [PMID 17353931]; S100A8 (BioGRID) [PMID 24981860]; S100A9 (BioGRID) [PMID 24981860]; SAP130 (BioGRID) [PMID 18173839]; SAP30 (BioGRID) [PMID 35205757]; SAR1A (IntAct) [PMID 17353931]; SARNP (BioGRID) [PMID 17986458]; SAT2 (BioGRID) [PMID 17558023]; SEC22B (IntAct) [PMID 17353931]; SELENOP (BioGRID) [PMID 35205757]; SEPTIN2 (IntAct) [PMID 17353931]; SET (IntAct) [PMID 17353931]; SETDB1 (IntAct/BioGRID) [PMID 28514442, 33961781]; SF3A1 (IntAct) [PMID 17353931]; SF3B3 (IntAct) [PMID 32814053]; SF3B6 (IntAct) [PMID 17353931]; SFTPA2 (BioGRID) [PMID 33961781]; SHARPIN (BioGRID) [PMID 34339558]; SIRT1 (BioGRID) [PMID 24112038].
VHL interacts with SKIC8 (IntAct) [PMID 32814053]; SKP2 (BioGRID) [PMID 21358672]; SLC2A1 (BioGRID) [PMID 22234250]; SLC3A2 (BioGRID) [PMID 22234250]; SLFN12 (IntAct) [PMID 32814053]; SMARCA4 (BIND) [PMID 15035981, 15616580]; SMARCA5 (BIND) [PMID 15616580]; SMARCC1 (IntAct) [PMID 17353931]; SMARCC2 (BIND) [PMID 15035981]; SMC5 (BioGRID) [PMID 35205757]; SMURF1 (BioGRID) [PMID 27517496, 32328410]; SMYD5 (HPRD) [PMID 12682018]; SNCA (IntAct) [PMID 32814053]; SNRNP200 (IntAct/BioGRID) [PMID 17353931, 35205757]; SNRNP70 (BioGRID) [PMID 21942715]; SNRPA1 (IntAct) [PMID 17353931]; SNX3 (IntAct) [PMID 17353931]; SOCS1 (BioGRID/HPRD) [PMID 11384984, 21685897, 29991678]; SOCS2 (IntAct) [PMID 32814053]; SOCS3 (BioGRID) [PMID 21685897]; SOD2 (IntAct) [PMID 17353931]; SON (BioGRID) [PMID 22234250]; SP1 (BIND/BioGRID/HPRD) [PMID 9271438, 15619633, 17486080]; SP3 (BIND) [PMID 15619633]; SPARC (BioGRID) [PMID 35205757].
VHL interacts with SPATA22 (BioGRID) [PMID 35205757]; SPRED1 (IntAct) [PMID 32814053]; SPRY2 (BioGRID) [PMID 22006925]; SPSB4 (IntAct) [PMID 32814053]; SPZ1 (BioGRID) [PMID 35205757]; SQSTM1 (BioGRID) [PMID 26743088]; SRP14 (IntAct) [PMID 17353931]; SRPRB (IntAct) [PMID 17353931]; SSB (IntAct) [PMID 17353931]; SSR1 (IntAct) [PMID 17353931]; STAMBP (BioGRID) [PMID 35205757]; STAT3 (BioGRID) [PMID 32356150]; STK16 (IntAct/BioGRID) [PMID 17353931]; STK38 (BioGRID) [PMID 21942715]; STMN1 (IntAct) [PMID 17353931]; STUB1 (BioGRID) [PMID 21942715]; SUMO1 (BioGRID) [PMID 20300531]; SUPT16H (BIND/IntAct) [PMID 15546612, 17353931]; SUV39H2 (BioGRID) [PMID 35205757]; TAFA3 (IntAct/BioGRID) [PMID 28514442, 33961781]; TAGLN2 (IntAct/BioGRID) [PMID 17353931]; TARDBP (IntAct/BioGRID) [PMID 26751167, 32814053]; TARS1 (IntAct/BioGRID) [PMID 17353931]; TBCA (IntAct) [PMID 17353931]; TBK1 (BioGRID) [PMID 31810986].
VHL interacts with TCP1 (BioGRID) [PMID 14636579, 17339318, 21942715, 23318261, 33137104]; TDRD7 (BioGRID) [PMID 35205757]; TET2 (BioGRID) [PMID 32963106]; TET3 (BioGRID) [PMID 32963106]; TEX35 (BioGRID) [PMID 35205757]; TGFB1I1 (IntAct/BioGRID) [PMID 17353931]; TGFBR1 (BioGRID) [PMID 29662646]; TGM2 (IntAct/BioGRID) [PMID 21625219]; TGOLN2 (IntAct) [PMID 32814053]; THOC1 (IntAct) [PMID 17986458]; TIMM17A (IntAct) [PMID 17353931]; TKT (IntAct) [PMID 17353931]; TLE1 (IntAct) [PMID 17353931]; TMCO1 (IntAct) [PMID 17353931]; TMED10 (IntAct) [PMID 17353931]; TMED2 (IntAct) [PMID 17353931]; TMEM185A (IntAct) [PMID 32814053]; TOP2A (BioGRID) [PMID 19695223]; TP53 (BioGRID) [PMID 16678111, 21942715]; TPT1 (IntAct/BioGRID) [PMID 17353931, 23387829]; TRAFD1 (BioGRID) [PMID 21942715]; TRIM28 (BioGRID) [PMID 12682018]; TRIP12 (IntAct/BioGRID) [PMID 26496610]; TRMT112 (IntAct) [PMID 17353931]; TSFM (HPRD) [PMID 11384984].
VHL interacts with TTC3 (BioGRID) [PMID 35205757]; TUBA1A (BioGRID) [PMID 12510195, 21942715]; TUBA3C (BioGRID) [PMID 21942715]; TUBA3D (BioGRID) [PMID 21942715]; TUBA3E (BioGRID) [PMID 21942715]; TUBA4A (BioGRID) [PMID 21942715]; TUBB4B (BioGRID) [PMID 21942715]; TXN (IntAct/BioGRID) [PMID 17353931]; TXNDC17 (IntAct) [PMID 17353931]; TXNIP (BioGRID) [PMID 18062927]; UBC (BioGRID) [PMID 10421634, 23387829]; UBE2D1 (BioGRID) [PMID 20639871]; UBE2D2 (BioGRID) [PMID 22086907, 35205757]; UBE2D3 (IntAct/BioGRID) [PMID 17353931, 32589900]; UBE2I (BioGRID) [PMID 20300531]; UBE2K (IntAct) [PMID 17353931, 32814053]; UBE2L3 (IntAct) [PMID 17353931]; UBE2M (IntAct) [PMID 17353931]; UBE2N (IntAct) [PMID 17353931]; UBE2O (IntAct) [PMID 32814053]; UBE2S (IntAct/BioGRID) [PMID 27685940, 30903204, 32328410, 32814053]; UBE2U (IntAct) [PMID 32814053]; UBE2V1 (IntAct) [PMID 17353931]; UBR5 (BioGRID) [PMID 21942715]; UBXN7 (IntAct/BioGRID) [PMID 18775313].
VHL interacts with UCHL1 (IntAct) [PMID 17353931]; UFC1 (IntAct) [PMID 17353931]; UQCC2 (IntAct) [PMID 17353931]; UQCRFS1 (IntAct) [PMID 17353931]; USP20 (BioGRID) [PMID 12056827]; USP33 (BIND/BioGRID) [PMID 11739384, 19706539]; USP39 (BioGRID) [PMID 32711345]; USP9X (BioGRID) [PMID 27517496]; UTRN (IntAct/BioGRID) [PMID 28514442, 33961781]; UXT (BioGRID) [PMID 23961993]; VAMP3 (IntAct) [PMID 17353931]; VAPB (BioGRID) [PMID 22234250]; VARS1 (IntAct) [PMID 17353931]; VBP1 (BIND/BioGRID/HPRD) [PMID 8674032, 12169691, 23964080, 29121446, 33137104]; VKORC1L1 (IntAct) [PMID 32814053]; VMA21 (IntAct) [PMID 17353931]; VPS35 (IntAct) [PMID 17353931]; WDR12 (IntAct) [PMID 32814053]; WDTC1 (IntAct) [PMID 32814053]; WSB1 (IntAct/BioGRID/HPRD) [PMID 11384984, 32328410, 32814053]; WTIP (BioGRID) [PMID 22286099]; XRCC5 (BioGRID) [PMID 21942715]; YAP1 (BioGRID) [PMID 35937460]; YY1AP1 (IntAct/BioGRID) [PMID 17986458]; ZBTB17 (BioGRID) [PMID 35205757].
VHL interacts with ZBTB44 (IntAct) [PMID 32814053]; ZBTB49 (IntAct) [PMID 32814053]; ZBTB6 (IntAct) [PMID 32814053]; ZHX2 (BioGRID) [PMID 30026228, 36037364]; ZNF131 (IntAct) [PMID 32814053]; ZNF197 (BioGRID) [PMID 12682018]; ZNF200 (BioGRID) [PMID 35205757]; ZNF350 (BioGRID) [PMID 25749518]; ZNF512B (BIND/IntAct/BioGRID) [PMID 15231748]; ZNF668 (BioGRID) [PMID 35205757]; ZNF827 (BioGRID) [PMID 35205757]; ZYX (BioGRID) [PMID 22286099].
VHL is in a complex with CUL2 (IntAct/CORUM) [PMID 9122164, 10535940, 14681455, 15601820, 22649776, 25661653 and 2 more]; ELOB (IntAct/CORUM) [PMID 9122164, 10535940, 11739384, 12004076, 14681455, 15601820 and 4 more]; ELOC (IntAct/CORUM) [PMID 9122164, 10535940, 11739384, 12004076, 14681455, 15601820 and 4 more]; HIF1A (CORUM) [PMID 12004076, 14556007]; PSMC3 (CORUM) [PMID 14556007]; RBX1 (IntAct/CORUM) [PMID 10535940, 14681455, 15601820, 22649776, 25661653, 27222660 and 1 more]; USP33 (CORUM) [PMID 11739384].